PMC7325921 F2
Homo sapiens, Enrichr library PFOCR Pathways 2023

Study: PMC7325921
Set type: genes read from a pathway figure of a published paper
Resource: https://pfocr.wikipathways.org/

Genes (9):
- PGM1 (phosphoglucomutase 1)
- GIP (gastric inhibitory polypeptide)
- PCX
- PC (pyruvate carboxylase)
- FBP1 (fructose-bisphosphatase 1)
- PCK1 (phosphoenolpyruvate carboxykinase 1)
- G6PC1 (glucose-6-phosphatase catalytic subunit 1)
- PKLR (pyruvate kinase L/R)
- SLC2A1 (solute carrier family 2 member 1)
